Organism: Homo sapiens
Source: Enrichr library Cancer Cell Line Encyclopedia
Set type: genes highly expressed in a cancer cell line relative to other lines
Resource: https://portals.broadinstitute.org/ccle/home

Genes (172):
ABCB1 ABHD12B ACSL6 ADCK1 ADH1C ADH6 ADRA2C AIFM3 AK7 AKAP14 ALG1 AMELX ANKRD40CL ANKS4B AOAH APOBEC1 ASB16-AS1 ASB4 ASCL2 ATOH7 ATP6V1C2 AXIN2 B3GNT8 BANP BCL2L14
BCO1 BTC C9orf152 CAPN12 CASC2 CASP5 CCDC170 CDH17 CDHR1 CDX1 CDX2 CEL CES2 CFAP52 CFAP92 CFTR CKMT2 CMAS CPNE6 CPNE7 CTTNBP2 CYP4F2 DIP2C-AS1 DNAAF11 DNAH6
DNAH7 DNAI4 DPEP1 ERN2 FABP1 FAM3D FAM86C1P FBXL8 FCAMR FCSK FLJ30679 FLJ32063 FOXD2 FUT6 GABRB2 GABRR1 GIPC2 GK5 GOLIM4 GPA33 GPR15LG GPR35 GTF2A1 GUCY2C HAAO
HNF4G IGFL2 IGHV3-73 IYD KCNRG KCNV1 KHK KLK1 KRT3 LCN15 LGALS2 LGALS4 LOC100132234 LOC100289255 LOC100505644 LOC100505908 LOC100505933 LOC100506125 LOC100506599 LOC100507186 LOC100507410 LOC100507462 LOC200772 LOC400643 LRATD1
LRRC19 LRRC36 LY6G6D MLEC MLXIPL MT1G MTFR2 MUC13 MVD MYH4 MYO1A MYRIP NAT8 NAT8B NPC1L1 NR1I2 NXPH3 OLFM4 OOEP OVOL1 PADI3 PAH PCK1 PEX7 PHF7
PHGR1 PIWIL1 PLA2G2A PMFBP1 PNLIPRP2 POF1B PPP1R14D PPP1R1B PTPRO RASL11A RBP2 REG1A REG3A RUNDC3B SAMD5 SCML4 SHISA8 SLC26A3 SLC3A1 SMIM24 SMOC2 SOX9-AS1 SPATA17 SPATA33 STOX1
STYXL2 SULT2A1 SUPT4H1 SYCE1L TACR2 TMED6 TMEM52 TRABD2A TTPA TUBAL3 UBAC2-AS1 UBXN10 USH1C UTS2 VIL1 WASHC3 YBX2 ZMYND12 ZNF169 ZNF503-AS1 ZNF852 ZSWIM5

Gene set: CCK81 LARGE INTESTINE
